# SMAD4

Organism: Homo sapiens
Source: Enrichr library Transcription Factor PPIs
Set type: proteins that physically interact with the named protein or belong to its complex

Genes (245):
DLX4, DLX1, MELK, SNW1, UHRF2, TCTA, RHEBL1, MAX, JUN, TM9SF2, COPS5, MAPK8, ARL5B, RAB2B, TTK, MEX3B, PSG2, YY1, ATF7IP, RNF138, CHEK1, COL5A1, RELA, EID2, EIF4ENIF1,
IRF7, PRPF40A, RASL12, SIN3A, AKT1, UHMK1, KPNB1, PSG9, ZFYVE9, PIAS4, RHOJ, TFE3, ECSIT, DVL1, USP9X, SMAD9, NUAK2, SMURF1, RSPH14, SMAD5, GSK3B, SMAD3, DDX5, TCF7, UBC,
PBX1, CAMK2G, ZNF423, SKOR2, GLI3, FBXO30, NEK6, RNF14, CNKSR1, RAC2, ITGB7, PBK, PLK2, APBB2, THOC2, RAB3B, MAPK1, PAK1, NRAS, HDAC2, CDK2, GATA4, ZMIZ1, SMAD2, DACH1,
PIAS3, OCLN, ESR1, DDX39B, KLF5, STK35, CD59, SNIP1, TCF7L1, MED15, TRIM35, RPL28, PIAS1, TRAP1, RAB25, ARHGEF7, JUNB, PSMD11, BTRC, MAP2K3, FOXG1, RHOG, MEF2A, KDM6B, HOXA9,
ARFRP1, CEBPD, STUB1, ATF2, PAPPA2, RBL1, HGS, WWP1, EFEMP1, FOXO1, ZNF8, RNF11, DNAJB2, CTNNB1, XPO5, JUND, CSH2, FHL3, TGFBRAP1, ZMYM2, IRF3, FBXO34, SP1, EIF2AK4, SQSTM1,
NLK, FHL2, EWSR1, EEF1A1, COL3A1, SOX12, FBLN1, CSH1, FN1, STK11, PEX6, SF3B2, PAX6, SNAI1, AR, NAT8, SNRNP70, RAB13, EIF4A3, RHOD, DCP1B, RAB38, HMG20A, RAB34, STK11IP,
TOB1, TDG, ITK, RASD2, SMARCD3, ILKAP, FOXP1, ACVR1B, SERPINA1, NUP214, FOXO3, COL1A1, FHL1, MYOD1, SMAD6, DCP1A, USP15, SKP2, MAPK13, ZFYVE16, CEBPA, CREBBP, UBA52, HDLBP, ESR2,
PARD3, EP300, ARHGEF11, SKIL, HDGF, RMND5B, UBE2L3, TGFBR2, ZNF521, SMAD7, MDM4, ITGB3, PLK4, TSSK3, SPTBN1, RRAS2, ISG15, MAPK3, FSTL3, CEBPB, PLG, RFX1, TCF7L2, SUMO1, DAXX,
AP2B1, HNF4A, FOXH1, TLX3, PKNOX1, NR0B2, HPPD, SASH3, HERC5, GATA6, ZBED5, BRCA1, SMAD1, TRIM33, GATA2, PRKAR2A, RIPK2, MAP3K7, ERBIN, CITED1, CYFIP2, APC, LEF1, PRKAR1B, RPS27A,
HDAC1, CTCF, UBE2I, GPNMB, HOXC8, PIAS2, UBB, TGFBR1, SKI, GATA5, THOC5, NCBP1, NF1, UBE2Z, STAT1, PARD3B, RALA, MECOM, NOTCH4, CAMK2D
